Organism: Mus musculus
Source: MSigDB 2026.2.Mm, Mammalian Phenotype Ontology

Members (15):
Abhd15 Akt2 Apmap Apol6 Arhgef11 Cidea G0s2 Gm16364 Lclat1 Lmna Lpin1 Plaat1 Plaat3 Plin1 Pparg

Gene list: MP_DECREASED_WHITE_ADIPOSE_TISSUE_MASS
decreasd physical bulk or volume of white adipose tissue
Exact source: MP:0014146
